Transcription factor: HOXD9 (homeobox D9)
Species: Homo sapiens
Database: ChEA3 tissue library, all tissues
Content: genes co-expressed with the factor in samples of this tissue

Co-expressed genes (300):
HOXD10, AC009336.19, DKK2, HOXD4, MEOX2, HOXD11, HOXD8, FZD1, TBX2, SIX1, PNMA5, HOXD3, HOXD13, SOSTDC1, SCN4B, RP6-24A23.6, ADAMTSL1, MARCHF11, KIF26A, EMILIN3, CDC50B, TWIST1, FOXC1, HOXD1, HOXC10,
HOXC4, ADGRA2, MEOX1, TMTC2, UNC5B, KANK4, POU4F2, ADRA1D, PKDCC, RGS5, NR2F2, HOXC12, HAND2, LIPI, EDNRA, SH3PXD2A, ZNF703, WIF1, TSPAN9, SLC22A14, IRS4, HOXA11, PCOLCE, RET, COL5A2,
HOXC11, MAGEA4, NFATC4, UGT3A2, SF3A2, GAS1, ANXA1, COL16A1, PTMS, SAMD11, FKBP10, TRMT9B, CRTAP, SCARF2, CSNK1E, EPHA5, ERF, MAZ, MTA1, AC073135.3, SENP3, PCDHGB1, LTBP4, CDKN2A, HNRNPUL1,
KDM5C, OSR1, KHSRP, ZNF503, UBE2M, NR2F1, ADGRA3, DDR2, TGFB2, FAM222A, AL589743.1, SELENON, PHOX2A, ZNF768, PIP5K1A, HMCN1, LAMB2, HOXB3, RARG, AMOTL1, MARVELD1, FBXL19, LMNB2, ATN1, HOXB6,
CHERP, PRKD3, NID1, CDT1, ADGRG2, PRCC, CTAG2, CRABP2, FBXO17, TLX2, PRICKLE1, MNX1, NT5DC2, MBD3, CHD3, CYP26B1, SETD1A, RNF40, HMX1, SLC4A2, ADRA2C, FBRSL1, MXD4, ZMYND19, SIX4,
RAC3, UBE2S, CDK16, ABL1, DVL3, DCHS1, EEF2, ENPP6, TBX1, TNPO2, TAOK2, IRF2BP1, SLIT3, FSCN1, UBA1, GRP, ILF3, ECEL1, ARHGEF17, KIRREL1, H1-10, HOXB9, HES4, HSPA12A, MLLT1,
TRIO, PRR12, PKP1, ANKRD26P1, CDC42EP1, STRN4, HOXC6, FOXM1, PTBP1, POGLUT3, ZNF580, POLR2A, CNN1, ALX4, EGFLAM, SYDE1, MAB21L2, DUS1L, PRRC2A, ZNF598, ARHGDIA, INPPL1, LTBP3, WIZ, GANAB,
CACNA1G, AKT1S1, SHC1, PHOX2B, SNRNP70, BARX1, PRRC2B, MRC2, KAT2A, SRRM2, ZBTB12, KANK2, INO80E, U2AF2, UBQLN4, RAI1, FUS, ACIN1, SKI, COL14A1, OSR2, KRT40, BCOR, CCND1, GLT8D2,
RNF144A, HNRNPL, SRCAP, SCAF1, BTBD2, CYTH3, ANKRD52, ALYREF, SLC25A10, HOXB8, TIMP2, UTS2R, INTS1, MCM3AP, INTS3, EPB41L2, ADAM22, E2F1, SRRT, LAMB1, VIM, SIN3B, CDH24, NCOR2, SH3PXD2B,
CSRP1, MYH11, RPS2P5, KCTD15, PPP5C, CARM1, DVL2, CTB-50L17.10, EVC, MPRIP, LAMC1, HOXA4, MXRA8, PTK7, TFAP2A, YBX1, POM121, ZNF358, HOXC13, ARHGEF25, GSC, TANC1, TNFRSF19, SLC2A4RG, CNOT3,
RRAGA, TNC, GLIS1, ANTXR1, HOXA10, TLE1, CIC, ENTREP3, ZNF865, XG, CBLB, JAG2, HDLBP, PTOV1, ATXN2L, PKD1P1, APH1A, GTF3C1, PRPF8, AC009299.5, COL5A1, SMC1A, GPS1, RP11-250H24.2, ISLR,
TBX18, NBL1, SAMD4B, NEURL1B, ADAM33, TMEM259, POLRMT, SLCO2A1, ZNF205, SSRP1, SYMPK, KDELR1, KIF7, SMG5, PRRT4, ATF4, HCFC1, EMILIN1, FAM168B, CDH23, DVL1, OLFML1, TRRAP, MYBBP1A, TMEM250
